Set: Cytotoxic T Cell (id:141)
Species: Homo sapiens
Database: Enrichr library HuBMAP ASCT plus B augmented w RNAseq Coexpression
Set type: marker genes of a cell type
Resource: https://hubmapconsortium.github.io/ccf-asct-reporter/

Genes (99):
- ALOX5AP (arachidonate 5-lipoxygenase activating protein)
- AOAH (acyloxyacyl hydrolase)
- ARHGAP25 (Rho GTPase activating protein 25)
- ARHGAP30 (Rho GTPase activating protein 30)
- ARHGAP9 (Rho GTPase activating protein 9)
- BIN2 (bridging integrator 2)
- CCL4 (C-C motif chemokine ligand 4)
- CCL4L2 (C-C motif chemokine ligand 4 like 2)
- CCL5 (C-C motif chemokine ligand 5)
- CCR5 (C-C motif chemokine receptor 5)
- CD2 (CD2 molecule)
- CD244 (CD244 molecule)
- CD247 (CD247 molecule)
- CD300A (CD300a molecule)
- CD3D (CD3 delta subunit of T-cell receptor complex)
- CD3E (CD3 epsilon subunit of T-cell receptor complex)
- CD40LG (CD40 ligand)
- CD48 (CD48 molecule)
- CD5 (CD5 molecule)
- CD52 (CD52 molecule)
- CD53 (CD53 molecule)
- CD96 (CD96 molecule)
- CST7 (cystatin F)
- CTSS (cathepsin S)
- CTSW (cathepsin W)
- CXCR3 (C-X-C motif chemokine receptor 3)
- CYTH4 (cytohesin 4)
- CYTIP (cytohesin 1 interacting protein)
- DOK2 (docking protein 2)
- DPEP2 (dipeptidase 2)
- EVI2B (ecotropic viral integration site 2B)
- FASLG (Fas ligand)
- FCER1G (Fc epsilon receptor Ig)
- FCGR3A (Fc gamma receptor IIIa)
- FCRL6 (Fc receptor like 6)
- FGR (FGR proto-oncogene, Src family tyrosine kinase)
- GBP5 (guanylate binding protein 5)
- GIMAP1 (GTPase, IMAP family member 1)
- GIMAP2 (GTPase, IMAP family member 2)
- GIMAP4 (GTPase, IMAP family member 4)
- GIMAP5 (GTPase, IMAP family member 5)
- GIMAP7 (GTPase, IMAP family member 7)
- GMFG (glia maturation factor gamma)
- GNLY (granulysin)
- GPR171 (G protein-coupled receptor 171)
- GPR65 (G protein-coupled receptor 65)
- GZMA (granzyme A)
- GZMB (granzyme B)
- GZMH (granzyme H)
- GZMK (granzyme K)
- HCST (hematopoietic cell signal transducer)
- ICOS (inducible T cell costimulator)
- IL10RA (interleukin 10 receptor subunit alpha)
- IL12RB1 (interleukin 12 receptor subunit beta 1)
- IL18RAP (interleukin 18 receptor accessory protein)
- IL2RB (interleukin 2 receptor subunit beta)
- IL2RG (interleukin 2 receptor subunit gamma)
- ITGAL (integrin subunit alpha L)
- JAML (junction adhesion molecule like)
- KLRB1 (killer cell lectin like receptor B1)
- LCP2 (lymphocyte cytosolic protein 2)
- LSP1 (lymphocyte specific protein 1)
- LTB (lymphotoxin beta)
- MYO1F (myosin IF)
- MYO1G (myosin IG)
- NCF4 (neutrophil cytosolic factor 4)
- NKG7 (natural killer cell granule protein 7)
- P2RY10 (P2Y receptor family member 10)
- PARVG (parvin gamma)
- PIK3R5 (phosphoinositide-3-kinase regulatory subunit 5)
- PLEK (pleckstrin)
- PRF1 (perforin 1)
- PSTPIP1 (proline-serine-threonine phosphatase interacting protein 1)
- PTPRC (protein tyrosine phosphatase receptor type C)
- PYHIN1 (pyrin and HIN domain family member 1)
- RASAL3 (RAS protein activator like 3)
- SASH3 (SAM and SH3 domain containing 3)
- SELL (selectin L)
- SH2D1A (SH2 domain containing 1A)
- SIRPG (signal regulatory protein gamma)
- SLA (Src like adaptor)
- SLAMF1 (signaling lymphocytic activation molecule family member 1)
- SLAMF6 (SLAM family member 6)
- SLAMF7 (SLAM family member 7)
- SNX20 (sorting nexin 20)
- TAGAP (T cell activation RhoGTPase activating protein)
- TBX21 (T-box transcription factor 21)
- TIGIT (T cell immunoreceptor with Ig and ITIM domains)
- TNFSF8 (TNF superfamily member 8)
- TRAC (T cell receptor alpha constant)
- TRAF3IP3 (TRAF3 interacting protein 3)
- TRAT1 (T cell receptor associated transmembrane adaptor 1)
- TRBC1 (T cell receptor beta constant 1)
- TRDC (T cell receptor delta constant)
- TRGC2 (T cell receptor gamma constant 2)
- TYROBP (transmembrane immune signaling adaptor TYROBP)
- UBASH3A (ubiquitin associated and SH3 domain containing A)
- VNN2 (vanin 2)
- XCL2 (X-C motif chemokine ligand 2)
